GATA2 (GATA binding protein 2)
Homo sapiens, ChEA3 tissue library, ovary

Content: genes co-expressed with the factor in samples of this tissue

Co-expressed genes (300):
HMG20B, ADARB1, ID3, RP1-85D24.1, HOXC13, ISL2, ZNRF2P1, RP11-80H5.5, PELP1, MYPN, SAPCD2, ANP32A, FANCA, RPS24P17, RP11-326C3.16, CSPG4, PTBP1, CTA-714B7.4, VN1R51P, SIK1, SYDE1, SCML2, MFSD12, RP11-10I6.2, FAM220CP,
EIF5A, NAA10, RP11-460N20.4, BEGAIN, SLC7A6, MYPOP, SMIM45, HOXC6, CDT1, XRCC3, EPOP, SRM, E2F1, NME3, LRFN4, CEP85, CPLX1, RRM2, RP11-475I24.9, STUB1, RP11-5A19.5, HNRNPAB, TBX2, TTLL12, ZNF296,
KIF18B, GAS2L1, RP11-206L10.17, PLK1, CNTROB, NCLN, KRT7, SRRT, RP11-551L14.7, CLUH, TPT1P12, PKMYT1, SKOR1, HCG9P5, DLX1, DHX33, RPP25, RP11-261C10.7, PDXP, DLX2, CBARP, TGFBR1, UCK2, BASP1, CAPN15,
SYPL2, UFSP1, PITX1, MLLT1, FAM156A, TBX1, TMEM89, ANKRD34A, E2F4, MRTFA, NPY4R2, PAX9, RPL7AP30, SIGMAR1, QSOX2, ID1, NOC2L, PPP6R1, CTC-428G20.1, RRM1, SRSF2, HNRNPA1P16, BAGE5, KRT80, MAPK14,
CDRT15, PRPF8, RECQL4, FGD1, TP53I13, ELAC2, MAP3K14, HOXC11, PRDX3P3, AFAP1, SMOC1, TEDC2, RNF126, BCAT2, EDC4, PRR14, DPY19L2P5, RPA1, EIF4HP2, PHB1P3, CDYL2, RP11-521C10.1, EVA1B, MXD3, PFN1P6,
SIX1, DOT1L, H2AX, GRWD1, AC002985.3, HSFX2, CLTCL1, SLC16A3, ZGPAT, SAPCD1, AKT1S1, GEMIN4, MAFA, ATAD3A, RP11-274B21.3, AC064836.3, TOP3A, ITPKA, FAM222A, PRPS1, HNRNPM, GSK3A, EWSR1, CD320, PDF,
RING1, DUS1L, KLF16, PIEZO1, GINS2, HEXIM1, MAPK4, FTSJ3, ARHGDIA, PRC1, WDCP, DDX56, KHSRP, CALML6, BAG6, CTD-2550O8.7, TUBB4B, EOMES, AC004383.3, PRRC2A, KLHL17, ALOXE3, TPRN, CRYBB3, SLC25A39,
CNFN, PFN1, FAM234A, MYO19, FAM186B, TUBG1, CPS1, SENP3, TPM2, EIF3B, MINK1, TRAP1, RP11-12M9.3, TSSK4, CENPO, RP11-666O2.5, RP11-81A22.5, SLC25A35, CTD-2010I16.1, BBLN, AFG3L1P, FERMT2, SNF8, FXR2, ADAMTSL4,
LRRC59, PPP1R9B, PCGF6, TEKTIP1, PLP2, RPL23AP64, NUDT8, TROAP, CTRB2, ZFPM1, PGBDF, HAND2, BCL2L2-PABPN1, L1CAM, ASIC1, CEACAMP11, C1QBP, IQSEC3, IQCE, POLD1, LY6K, SHC1, FAM229A, RP11-589M4.4, SLC12A3,
PAQR4, RP11-241M13.2, OSBP2, CH17-248H7.2, LMAN1L, HOXC10, AC017104.4, PGP, NAF1, AC018696.1, MSH5-SAPCD1, BMP2, CA15P1, TMEM259, H2BC16P, POLR2J4, CACTIN, PRDM12, TMEM201, AC002310.13, FSTL3, PNKP, SF3A2, ARMC9, XPO6,
NAP1L3, RP11-545A16.3, OR4F16, OR4F29, CEP131, TGFB1, DUX4L34, TSR1, NACA2, RP11-216L13.21, FLYWCH2, ANTKMT, DAGLA, PHF19, NME4, EEF2, HPDL, RBM14, PSAT1P4, PPIAP32, STIP1, HOXC4, ACP7, TCOF1, ZNF385A,
LYSMD4, PRKACA, RP11-746M1.2, CTD-2021A8.3, SLC4A2, SLC25A1P3, CTPS1, PIMREG, C17orf100, TONSL, CTD-2021A8.2, Z69890.1, CH17-431G21.1, MRPL12, RP11-470B22.1, ASPHD1, RP11-96L14.8, IPPKP1, RP11-528A10.1, DAZAP1, MED22, FCER2, SPMIP9, CHRNA3, PPP1R26P4
